GO term: protein targeting to vacuole involved in autophagy
Species: Dictyostelium discoideum
Database: Gene Ontology annotations
Description: The process of directing proteins towards the vacuole using signals contained within the protein, occurring as part of autophagy, the process in which cells digest parts of their own cytoplasm.
Identifier: GO:0071211
Parent terms: is a protein targeting to vacuole; part of autophagy
Aspect: biological process
Evidence codes: IBA biological aspect of ancestor

Genes annotated directly (1):
- DDB_G0284133 (hypothetical protein): involved in, IBA
